# PIRACETAM

Organism: Homo sapiens
Source: DGIdb

Targets (4):
- GRIA1 (glutamate ionotropic receptor AMPA type subunit 1): modulator; DTC, GuideToPharmacology
- GRIA4 (glutamate ionotropic receptor AMPA type subunit 4): modulator; GuideToPharmacology
- GRIA2 (glutamate ionotropic receptor AMPA type subunit 2): modulator; GuideToPharmacology
- GRIA3 (glutamate ionotropic receptor AMPA type subunit 3): modulator; GuideToPharmacology
